neuropilin binding
Canis lupus familiaris, Gene Ontology annotations

Binding to a member of the neuropilin family.

Identifier: GO:0038191
Synonyms: neuropilin-binding; Nrp binding
Parent terms: is a signaling receptor binding
Aspect: molecular function
Evidence codes: IBA biological aspect of ancestor; IEA electronic annotation

Genes annotated directly (3):
- SEMA3A (semaphorin 3A): enables, IBA; IEA
- ABL1 (ABL proto-oncogene 1, non-receptor tyrosine kinase): enables, IEA
- TAOK2 (TAO kinase 2): enables, IEA

Genes annotated directly: enables, IBA (9):
- SEMA3E (semaphorin 3E)
- SEMA3D (semaphorin 3D)
- SEMA4C (semaphorin 4C)
- SEMA3F (semaphorin 3F)
- SEMA3G (semaphorin 3G)
- SEMA4A (semaphorin 4A)
- SEMA4B (semaphorin 4B)
- SEMA3C (semaphorin 3C)
- SEMA3B (semaphorin 3B)

Shown not to apply (1):
- SEMA7A (semaphorin 7A): enables, IBA
